# Primary amebic meningoencephalitis

Organism: Homo sapiens
Source: Enrichr library Rare Diseases GeneRIF Gene Lists
Set type: genes associated with a disease
Resource: https://www.ncbi.nlm.nih.gov/gene/about-generif

Genes (86):
- ABCA4 (ATP binding cassette subfamily A member 4)
- ACE (angiotensin I converting enzyme)
- ACE2 (angiotensin converting enzyme 2)
- ADAMTS13 (ADAM metallopeptidase with thrombospondin type 1 motif 13)
- ALOX12 (arachidonate 12-lipoxygenase, 12S type)
- ANGPT1 (angiopoietin 1)
- ANGPT2 (angiopoietin 2)
- BSG (basigin (Ok blood group))
- BTN3A2 (butyrophilin subfamily 3 member A2)
- CCN2 (cellular communication network factor 2)
- CD36 (CD36 molecule (CD36 blood group))
- CHI3L1 (chitinase 3 like 1)
- COL18A1 (collagen type XVIII alpha 1 chain)
- COL2A1 (collagen type II alpha 1 chain)
- CR1 (complement C3b/C4b receptor 1 (Knops blood group))
- CTNNB1 (catenin beta 1)
- CX3CL1 (C-X3-C motif chemokine ligand 1)
- CXCL10 (C-X-C motif chemokine ligand 10)
- CXCR3 (C-X-C motif chemokine receptor 3)
- EPO (erythropoietin)
- ERAP1 (endoplasmic reticulum aminopeptidase 1)
- FCGR2A (Fc gamma receptor IIa)
- FCGR3A (Fc gamma receptor IIIa)
- FCGR3B (Fc gamma receptor IIIb)
- FLT1 (fms related receptor tyrosine kinase 1)
- G6PD (glucose-6-phosphate dehydrogenase)
- GYPA (glycophorin A (MNS blood group))
- GYPB (glycophorin B (MNS blood group))
- HAMP (hepcidin antimicrobial peptide)
- HAVCR1 (hepatitis A virus cellular receptor 1)
- HAVCR2 (hepatitis A virus cellular receptor 2)
- HBA1 (hemoglobin subunit alpha 1)
- HBB (hemoglobin subunit beta)
- HBE1 (hemoglobin subunit epsilon 1)
- HLA-B (major histocompatibility complex, class I, B)
- HLA-DQA1 (major histocompatibility complex, class II, DQ alpha 1)
- HLA-DQB1 (major histocompatibility complex, class II, DQ beta 1)
- HLA-DRB1 (major histocompatibility complex, class II, DR beta 1)
- HLA-G (major histocompatibility complex, class I, G)
- HMOX1 (heme oxygenase 1)
- ICAM1 (intercellular adhesion molecule 1)
- IFNA1 (interferon alpha 1)
- IFNAR1 (interferon alpha and beta receptor subunit 1)
- IFNB1 (interferon beta 1)
- IFNG (interferon gamma)
- IFNGR1 (interferon gamma receptor 1)
- IL10 (interleukin 10)
- IL12A (interleukin 12A)
- IL12B (interleukin 12B)
- IL17F (interleukin 17F)
- IL17RA (interleukin 17 receptor A)
- IL1B (interleukin 1 beta)
- IL1R1 (interleukin 1 receptor type 1)
- IL1RN (interleukin 1 receptor antagonist)
- IL4 (interleukin 4)
- IL6 (interleukin 6)
- IL6ST (interleukin 6 cytokine family signal transducer)
- IRAK4 (interleukin 1 receptor associated kinase 4)
- KIR2DL3 (killer cell immunoglobulin like receptor, two Ig domains and long cytoplasmic tail 3)
- MMP1 (matrix metallopeptidase 1)
- MTHFR (methylenetetrahydrofolate reductase)
- NLRP1 (NLR family pyrin domain containing 1)
- NOS2 (nitric oxide synthase 2)
- NOS3 (nitric oxide synthase 3)
- P2RX7 (purinergic receptor P2X 7)
- PECAM1 (platelet and endothelial cell adhesion molecule 1)
- PF4 (platelet factor 4)
- PIK3CG (phosphatidylinositol-4,5-bisphosphate 3-kinase catalytic subunit gamma)
- PLAUR (plasminogen activator, urokinase receptor)
- PRF1 (perforin 1)
- PROCR (protein C receptor)
- RNASE3 (ribonuclease A family member 3)
- SERPING1 (serpin family G member 1)
- SYN1 (synapsin I)
- TGFB1 (transforming growth factor beta 1)
- TGFB2 (transforming growth factor beta 2)
- THBD (thrombomodulin)
- TIMD4 (T cell immunoglobulin and mucin domain containing 4)
- TLR2 (toll like receptor 2)
- TLR4 (toll like receptor 4)
- TLR9 (toll like receptor 9)
- TNF (tumor necrosis factor)
- TNFAIP1 (TNF alpha induced protein 1)
- TNFRSF11B (TNF receptor superfamily member 11b)
- VEGFA (vascular endothelial growth factor A)
- VWF (von Willebrand factor)
